# Granulomatous Vasculitis

Organism: Rattus norvegicus
Source: Rat Genome Database disease ontology annotations
Evidence codes: IMP mutant phenotype

Inflammation of any one of the blood vessels or lymphatic vessels in the body, featuring a granulomatous component.

Genes annotated directly (1):
- Ccl2 (C-C motif chemokine ligand 2): IMP PMID:8231108

Identifier: DOID:9006559
Parent terms: is a vasculitis
